Organism: Homo sapiens
Source: DisGeNET, all sources
Class: Congenital Abnormality

Score 0.3 or more (4):
KMT2D, KDM6A, RAP1A, RAP1B

Score 0.1 to 0.3 (2):
KMT2A, KMT2B

Score below 0.1, mostly text-mined (31):
HNRNPK, HTC2, ANOS1, MKKS, MACROD2, BRAF, EPHB2, GH1, RBPJ, ITGB7, MYH6, POMC, MAPK1, MAP2K7, SET, SOX3, TUBA3C, UTY, XIST, MBD2, SEPTIN9, KDM1A, POGZ, ZFPM2, TNFRSF13B,
RABGEF1, ANKRD11, FZR1, TERF2IP, CHD7, TUBA3D

Disease: Kabuki make-up syndrome
UMLS: C0796004
